Organism: Mus musculus
Source: Alliance of Genome Resources curated wild-type expression
Aspect: anatomical structure

Genes expressed here (1):
- Pkhd1 (polycystic kidney and hepatic disease 1): (TS27, RNA in situ) PMID:12191969; (TS28, RNA in situ) PMID:12191969

Structure: hepatic duct intrahepatic part
Identifier: EMAPA:16845
Parent terms: is a intrahepatic bile duct; part of hepatic duct; part of liver
